Organism: Mus musculus
Source: CellMarker 2.0
Tissue: Kidney
Condition: normal

Marker genes (13):
- Klk1 (kallikrein 1): experiment (PMID 34367152)
- Ptprc (protein tyrosine phosphatase receptor type C): reported as B220; review (PMID 32372062)
- Itgax (integrin alpha X): review (PMID 32372062)
- Cd7 (CD7 antigen): experiment (PMID 35133983)
- Cox6a2 (cytochrome c oxidase subunit 6A2): experiment (PMID 34367152, 35133983)
- MHC class II: review (PMID 32372062)
- Gsr (glutathione reductase): reported as Gr1; review (PMID 32372062)
- Ly6d (lymphocyte antigen 6 family member D): experiment (PMID 35133983)
- Plac8 (placenta-specific 8): experiment (PMID 35133983)
- Irf8 (interferon regulatory factor 8): experiment (PMID 35133983)
- Tlr7 (toll-like receptor 7): experiment (PMID 32376805)
- Siglech (sialic acid binding Ig-like lectin H): experiment (PMID 34367152, 35133983)
- Rnase6 (ribonuclease, RNase A family, 6): experiment (PMID 35133983)

Cell type: Plasmacytoid dendritic cell(pDC), Kidney
Cell Ontology: CL:0000784
Papers: Kidney dendritic cells: fundamental biology and functional roles in health and disease. Nature reviews. Nephrology 2020 (PMID 32372062) | Signaling pathways predisposing to chronic kidney disease progression. JCI insight 2020 (PMID 32376805) | Single-Cell RNA Sequencing Reveals the Immunological Profiles of Renal Allograft Rejection in Mice. Frontiers in immunology 2021 (PMID 34367152) | Evidence of islet CADM1-mediated immune cell interactions during human type 1 diabetes. JCI insight 2022 (PMID 35133983)
